Gene list: Hyperkeratosis
Species: Homo sapiens
Database: Enrichr library DisGeNET
Set type: genes associated with a disease
Resource: https://www.disgenet.org

Genes (126):
- RBPJ (recombination signal binding protein for immunoglobulin kappa J region)
- XPA (XPA, DNA damage recognition and repair factor)
- APRT (adenine phosphoribosyltransferase)
- KLKB1 (kallikrein B1)
- SUB1 (SUB1 regulator of transcription)
- KRT9 (keratin 9)
- DDB2 (damage specific DNA binding protein 2)
- RNU4ATAC (RNA, U4atac small nuclear)
- STS (steroid sulfatase)
- WRN (WRN RecQ like helicase)
- AP2A1 (adaptor related protein complex 2 subunit alpha 1)
- NLRP1 (NLR family pyrin domain containing 1)
- IL17B (interleukin 17B)
- GLA (galactosidase alpha)
- KLK7 (kallikrein related peptidase 7)
- PIK3CA (phosphatidylinositol-4,5-bisphosphate 3-kinase catalytic subunit alpha)
- LIPN (lipase family member N)
- PDGFRB (platelet derived growth factor receptor beta)
- CDK4 (cyclin dependent kinase 4)
- IL20 (interleukin 20)
- ALOX12B (arachidonate 12-lipoxygenase, 12R type)
- DSG1 (desmoglein 1)
- POLA1 (DNA polymerase alpha 1, catalytic subunit)
- CLEC7A (C-type lectin domain containing 7A)
- RIT1 (Ras like without CAAX 1)
- GJB2 (gap junction protein beta 2)
- IKBKG (inhibitor of nuclear factor kappa B kinase regulatory subunit gamma)
- MRPL28 (mitochondrial ribosomal protein L28)
- LMNA (lamin A/C)
- NR1H4 (nuclear receptor subfamily 1 group H member 4)
- NEU1 (neuraminidase 1)
- KRT14 (keratin 14)
- ERCC5 (ERCC excision repair 5, endonuclease)
- GRHL2 (grainyhead like transcription factor 2)
- NAT9 (N-acetyltransferase 9)
- COL7A1 (collagen type VII alpha 1 chain)
- SPTLC1 (serine palmitoyltransferase long chain base subunit 1)
- NFE2L2 (NFE2 like bZIP transcription factor 2)
- AREG (amphiregulin)
- NIPAL4 (NIPA like domain containing 4)
- CDKN2B (cyclin dependent kinase inhibitor 2B)
- GBA1 (glucosylceramidase beta 1)
- ATL3 (atlastin GTPase 3)
- ZNF750 (zinc finger protein 750)
- APOC1 (apolipoprotein C1)
- IL17RA (interleukin 17 receptor A)
- SERPINB8 (serpin family B member 8)
- CAV1 (caveolin 1)
- HRAS (HRas proto-oncogene, GTPase)
- NXT1 (nuclear transport factor 2 like export factor 1)
- NOTCH2 (notch receptor 2)
- SRD5A3 (steroid 5 alpha-reductase 3)
- CDSN (corneodesmosin)
- CDKN2A (cyclin dependent kinase inhibitor 2A)
- RHBDF2 (rhomboid 5 homolog 2)
- CARD14 (caspase recruitment domain family member 14)
- IL1B (interleukin 1 beta)
- CAT (catalase)
- KRT6C (keratin 6C)
- TRAF3IP2 (TRAF3 interacting protein 2)
- TFAP2A (transcription factor AP-2 alpha)
- KRT10 (keratin 10)
- EXPH5 (exophilin 5)
- ERCC2 (ERCC excision repair 2, TFIIH core complex helicase subunit)
- NPS (neuropeptide S)
- IL1RN (interleukin 1 receptor antagonist)
- ENPP1 (ectonucleotide pyrophosphatase/phosphodiesterase 1)
- DIP2B (DIP2 acetate--CoA ligase B (putative))
- GABPA (GA binding protein transcription factor subunit alpha)
- MVK (mevalonate kinase)
- FOXN1 (forkhead box N1)
- NOTCH1 (notch receptor 1)
- MBTPS2 (membrane bound transcription factor peptidase, site 2)
- CYGB (cytoglobin)
- DNAJC21 (DnaJ heat shock protein family (Hsp40) member C21)
- TRPC1 (transient receptor potential cation channel subfamily C member 1)
- KEAP1 (kelch like ECH associated protein 1)
- NRAS (NRAS proto-oncogene, GTPase)
- FGFR3 (fibroblast growth factor receptor 3)
- RIGI (RNA sensor RIG-I)
- TP63 (tumor protein p63)
- INSR (insulin receptor)
- ATP2A2 (ATPase sarcoplasmic/endoplasmic reticulum Ca2+ transporting 2)
- KRT16 (keratin 16)
- TMPRSS6 (transmembrane serine protease 6)
- POMP (proteasome maturation protein)
- SULT2B1 (sulfotransferase family 2B member 1)
- ERCC4 (ERCC excision repair 4, endonuclease catalytic subunit)
- OGG1 (8-oxoguanine DNA glycosylase)
- APEX1 (apurinic/apyrimidinic endodeoxyribonuclease 1)
- ALOXE3 (arachidonate epidermal lipoxygenase 3)
- BRAF (B-Raf proto-oncogene, serine/threonine kinase)
- KLF5 (KLF transcription factor 5)
- NAGA (alpha-N-acetylgalactosaminidase)
- AKT1 (AKT serine/threonine kinase 1)
- SLURP1 (secreted LY6/PLAUR domain containing 1)
- KITLG (KIT ligand)
- CYP4F22 (cytochrome P450 family 4 subfamily F member 22)
- KRT1 (keratin 1)
- XRCC1 (X-ray repair cross complementing 1)
- ECM1 (extracellular matrix protein 1)
- ATP2C1 (ATPase secretory pathway Ca2+ transporting 1)
- TSC1 (TSC complex subunit 1)
- MPDU1 (mannose-P-dolichol utilization defect 1)
- KRT5 (keratin 5)
- COG6 (component of oligomeric golgi complex 6)
- AP1S1 (adaptor related protein complex 1 subunit sigma 1)
- ABCA12 (ATP binding cassette subfamily A member 12)
- GJB3 (gap junction protein beta 3)
- NSDHL (NAD(P) dependent 3-beta-hydroxysteroid dehydrogenase NSDHL)
- ERCC3 (ERCC excision repair 3, TFIIH core complex helicase subunit)
- PMVK (phosphomevalonate kinase)
- KLK8 (kallikrein related peptidase 8)
- IL1A (interleukin 1 alpha)
- IL17F (interleukin 17F)
- ALDH3A2 (aldehyde dehydrogenase 3 family member A2)
- KRT13 (keratin 13)
- BCL2 (BCL2 apoptosis regulator)
- MPO (myeloperoxidase)
- LORICRIN (loricrin cornified envelope precursor protein)
- TP53 (tumor protein p53)
- XPC (XPC complex subunit, DNA damage recognition and repair factor)
- TGM1 (transglutaminase 1)
- IL17RC (interleukin 17 receptor C)
- FAS (Fas cell surface death receptor)
- TAT (tyrosine aminotransferase)
